Childhood-Onset Chorea with Psychomotor Retardation
Rattus norvegicus, Rat Genome Database disease ontology annotations

Identifier: DOID:9003973
Synonyms: COCPMR; GPR88-RELATED CONDITION
Parent terms: is a choreatic disease; is a Psychomotor Disorders
Evidence codes: ISO sequence orthology

Genes annotated directly (1):
- Gpr88 (G-protein coupled receptor 88): ISO from OMIM; ISO from ClinVar PMID:28492532
